Organism: Xenopus tropicalis
Source: Alliance of Genome Resources disease annotations
Evidence codes: IEA electronic annotation

Associated genes (1):
- cilk1 (ciliogenesis associated kinase 1): implicated via orthology, IEA based on CILK1 (Hsa), Cilk1 (Mmu)

Disease: endocrine-cerebro-osteodysplasia syndrome
A syndrome that is characterized by multiple congenital defects in endocrine, cerebral, and skeletal systems leading to neonatal mortality; it has material basis in mutation in the gene encoding intestinal cell kinase.
Identifier: DOID:0060641
Synonyms: ECO; ECO syndrome; endocrine-cerebroosteodysplasia
Parent terms: is a autosomal recessive disease; is a syndrome; is a endocrine system disease; is a central nervous system disease
